Organism: Homo sapiens
Source: Enrichr library PFOCR Pathways 2023
Set type: genes read from a pathway figure of a published paper
Resource: https://pfocr.wikipathways.org/

Genes (11):
AQP5, BMP5, DEFB4B, FGA, LOX, RBP4, SAA1, SAA2, VPREB1, VPREB1A, VPREB1B

Gene set: PMC4642978 F1
Study: PMC4642978
